Organism: Xenopus laevis
Source: Alliance of Genome Resources disease annotations
Evidence codes: IEA electronic annotation

Associated genes (2):
- ahdc1.L (AT-hook DNA binding motif containing 1 L homeolog): implicated via orthology, IEA based on AHDC1 (Hsa)
- ahdc1.S (AT-hook DNA binding motif containing 1 S homeolog): implicated via orthology, IEA based on AHDC1 (Hsa)

Disease: Xia-Gibbs syndrome
An autosomal dominant intellectual developmental disorder that has material basis in an autosomal dominant mutation of the AHDC1 gene on chromosome 1p36.1-p35.3.
Identifier: DOID:0070055
Synonyms: AHDC1-RELATED CONDITION; AHDC1-RELATED DISORDERS; AHDC1-related intellectual disability-obstructive sleep apnea-mild dysmorphism syndrome; autosomal dominant mental retardation 25; MRD25; XIGIS
Parent terms: is a autosomal dominant intellectual developmental disorder; is a syndrome
